# regulation of heart contraction

Organism: Rattus norvegicus
Source: Gene Ontology annotations
Aspect: biological process
Evidence codes: IBA biological aspect of ancestor; IEA electronic annotation; ISO sequence orthology; ISS sequence or structural similarity

Any process that modulates the frequency, rate or extent of heart contraction. Heart contraction is the process in which the heart decreases in volume in a characteristic way to propel blood through the body.

Genes annotated directly (8):
- Cav3 (caveolin 3): involved in, IEA; ISO
- Dmpk (DM1 protein kinase): involved in, IBA; IEA; ISO
- Glp1r (glucagon-like peptide 1 receptor): involved in, ISO
- Kcne5 (potassium voltage-gated channel subfamily E regulatory subunit 5): involved in, IEA; ISO
- Mir92a1 (microRNA 92a-1): involved in, ISO
- Mir92a2 (microRNA 92a-2): involved in, ISO
- Pln (phospholamban): acts upstream of or within, ISO | involved in, IEA; ISO
- Tnnt2 (troponin T2, cardiac type): acts upstream of or within, ISO | involved in, ISS; ISO

Genes annotated directly: acts upstream of or within, ISO (14):
- Gnao1 (G protein subunit alpha o1)
- Zmpste24 (zinc metallopeptidase STE24)
- Hbegf (heparin-binding EGF-like growth factor)
- Mybpc3 (myosin binding protein C3)
- Th (tyrosine hydroxylase)
- Hopx (HOP homeobox)
- Hrc (histidine rich calcium binding protein)
- Hcn4 (hyperpolarization activated cyclic nucleotide-gated potassium channel 4)
- Thra (thyroid hormone receptor alpha)
- Cacna1b (calcium voltage-gated channel subunit alpha1 B)
- Gja1 (gap junction protein, alpha 1)
- Sp4 (Sp4 transcription factor)
- Myh6 (myosin heavy chain 6)
- Thrb (thyroid hormone receptor beta)

Genes annotated directly: involved in, IEA (5):
Atp1a2, Atp2a2, Chrm2, Pde5a, S100a1

Shown not to apply (2):
- Gnai3 (G protein subunit alpha i3): acts upstream of or within, ISO
- Gnai2 (G protein subunit alpha i2): acts upstream of or within, ISO

Further genes annotated to more specific terms (191):
Abcc9, Ace, Ace2, Ada, Adcy10, Adm, Adm2, Adora1, Adra1a, Adra1b, Adra1d, Adrb1, Adrb2, Adrb3, Agrn, Agt, Agtr2, Akap6, Akap9, Ank2, Apela, Apln, Asph, Atp1a1, Atp1b1,
Atp2a1, Atp2b4, Atp5pf, Avpr1a, Bin1, Bmp10, Cacna1c, Cacna1d, Cacna1e, Cacna1g, Cacna1h, Cacna2d1, Cacnb2, Calca, Calm1, Calm2, Calm3, Camk2d, Cartpt, Casq2, Cav1, Ccn2, Chga, Chrm3, Chrna7,
Clic2, Crhr2, Csrp3, Ctnna3, Cxadr, Dlg1, Dmd, Drd2, Dsc2, Dsg2, Dsp, Edn1, Edn2, Edn3, Ednra, Ednrb, Ehd3, Epas1, Ffar3, Fgf13, Fkbp1a, Fkbp1b, Fxyd1, Gaa, Gata4,
Gch1, Gja5, Gjc1, Gjd3, Glrx3, Gpd1l, Grk2, Gsk3a, Gstm2, Gstm7, Gsto1, Hdac4, Hey2, Hsp90aa1, Ifng, Irx5, Isl1, Jup, Kcna5, Kcnd3, Kcne1, Kcne2, Kcne3, Kcne4, Kcnh2,
Kcnh6, Kcnj2, Kcnj5, Kcnj8, Kcnn2, Kcnq1, Mc3r, Mdm2, Mdm4, Mir1, Mir133a1, Mir19a, Mir1a-1, Mir200c, Mir208a, Mir30e, Mir328, Mir448, Myh7, Myh7b, Myl2, Myl3, Myl4, Nkx2-5, Nmu,
Nos1, Nos1ap, Nos3, Npff, Nppa, Nup155, Oxt, P2rx4, Pde4b, Pde4d, Pebp1, Pik3r1, Pkp2, Pmch, Popdc1, Popdc2, Prkca, Ptpn1, Rangrf, Rbfox2, Rgs2, Rgs4, Rnf207, Rnls, Rrad,
Ryr2, Scn10a, Scn1b, Scn2b, Scn3b, Scn4b, Scn5a, Sema3a, Shox2, Sirt1, Slc1a1, Slc4a3, Slc8a1, Slc9a1, Smad7, Smtn, Snta1, Sptbn4, Src, Srebf1, Sri, Stc1, Sumo1, Tac1, Tacr3,
Tbx5, Tgfb2, Tmem161b, Tmem38a, Tmem38b, Tmem65, Tnf, Tnni3, Tnni3k, Tpm1, Trdn, Trpm4, Trpv1, Ucn, Uts2, Zc3h12a

Identifier: GO:0008016
Synonyms: regulation of cardiac contraction
Parent terms: is a regulation of blood circulation
Regulates: regulates heart contraction
Child terms with annotated genes: regulation of the force of heart contraction (30); regulation of heart rate (118); negative regulation of heart contraction (27); positive regulation of heart contraction (46); regulation of cardiac muscle contraction (91); cardiac conduction (58); regulation of cardiac conduction (14)
